# DNA endoreduplication

Organism: Drosophila melanogaster
Source: Gene Ontology annotations
Aspect: biological process
Evidence codes: IGI genetic interaction; IMP mutant phenotype

Regulated re-replication of DNA within a single cell cycle, resulting in an increased cell ploidy. An example of this process occurs in the synthesis of Drosophila salivary gland cell polytene chromosomes.

Genes annotated directly (17):
- pita (pita): involved in, IMP PMID:16369566
- Btk (Bruton tyrosine kinase): involved in, IMP PMID:16000381
- Caf1-180 (Chromatin assembly factor 1, p180 subunit): involved in, IMP PMID:19066929
- ago (archipelago): involved in, IMP PMID:15175253
- fkh (fork head): involved in, IMP PMID:21698206
- Myc (Myc): involved in, IMP PMID:14724122; IMP PMID:15128666
- Dref (DNA replication-related element factor): involved in, IMP PMID:21478632
- SuUR (Suppressor of Under-Replication): involved in, IMP PMID:12644953
- Mcm5 (Minichromosome maintenance 5): involved in, IMP PMID:18711130
- E2f2 (E2F transcription factor 2): involved in, IGI with CycE PMID:12881421; IMP PMID:12881421
- dup (double parked): involved in, IMP PMID:18711130
- E2f1 (E2F transcription factor 1): involved in, IGI with CycE PMID:12881421; IMP PMID:12881421
- PolE2 (DNA polymerase epsilon subunit 2): involved in, IMP PMID:24224125
- Ctf4 (Chromosome transmission fidelity 4): involved in, IMP PMID:21470422
- SkpA (SKP1-related A): involved in, IMP PMID:12730292
- Mcm10 (Minichromosome maintenance 10): involved in, IMP PMID:20498296
- Rbf (Retinoblastoma-family protein): involved in, IMP PMID:15175253

Shown not to apply (1):
- Orc1 (Origin recognition complex subunit 1): involved in, IMP PMID:18711130

Identifier: GO:0042023
Synonyms: DNA endoreplication; DNA re-duplication
Parent terms: is a cell cycle DNA replication
